Organism: Homo sapiens
Source: Harmonizome dataset GeneRIF Biological Term Annotations
Set type: biological term
Association: gene-biological term associations from literature-supported statements describing functions of genes
Measurement: association by literature curation

Genes (537):
ABCA1, ABCB1, ABCB11, ABCC1, ABCC3, ABCC4, ABCC8, ABCG2, ABCG4, ABL1, ACE, ACE2, ACKR1, ACSL1, ACSL3, ACTN3, ACVR1, ACVR1B, ACVR2A, ACVR2B, ADAMTS4, ADGRL3, ADIPOQ, ADORA3, AGR2,
AGT, AGTR1, AGTR2, AHNAK, AHR, AIMP1, AKR1C3, ALB, ALCAM, ALDH1A1, ALDH2, ALDH5A1, ALK, ALOX5, ALPI, AMY1A, AMY1B, AMY1C, ANGPT1, ANGPT2, ANGPT4, ANK1, ANK3, ANKK1, ANO1,
ANXA2, ANXA4, ANXA6, AOC3, APOE, APP, AQP1, AQP9, AR, ARID5B, ARNT, AS3MT, ATG12, ATG5, ATP1A3, ATP7B, ATXN2, AXL, BAALC, BAIAP2, BBS1, BCHE, BCL2, BCL2L11, BDNF,
BEST1, BIRC3, BNC2, BRAF, BRCA1, BRCA2, BST2, BTBD9, C9orf72, CA2, CACNA1A, CACNA1C, CACNA1S, CAPN10, CASP7, CASP8, CAV1, CBX3, CCDC88A, CCL2, CCND1, CCR5, CD151, CD24, CD274,
CD276, CD36, CD38, CD44, CD55, CD81, CD99, CDH13, CDH5, CDKAL1, CDKN2A, CDKN2B, CEBPA, CEBPE, CENPT, CENPW, CEP89, CFTR, CHAT, CHCHD4, CHEK2, CHGA, CHI3L1, CHIT1, CHRM2,
CHRNA4, CHRNB2, CIITA, CITED1, CLCN3, CLDN2, CLEC16A, CLEC4A, CNTNAP2, COMT, CPLX1, CPS1, CPSF6, CREB1, CRP, CTCF, CTLA4, CUL5, CUX1, CX3CR1, CXCL10, CXCL11, CXCL12, CXCL13, CXCL8,
CXCL9, CXCR1, CXCR3, CXCR4, CYBA, CYP19A1, CYP27B1, CYP2D6, DEFB4A, DISC1, DLST, DMBT1, DNAJC10, DNMT1, DNMT3A, DNMT3B, DRD1, DRD2, DRD4, DTNBP1, DUSP9, EDC3, EDN1, EDNRB, EFNA2,
EGFR, EHF, ELANE, ERBB2, ERBB4, ERCC4, ERCC6L, ERG, ESR1, ESR2, ESRRA, EWSR1, EZH2, EZR, F11R, F8, F9, FANCG, FCGRT, FDFT1, FEZF1, FEZF2, FGF1, FGF2, FGF23,
FGFR3, FKBP5, FLG, FLT1, FLT4, FMR1, FOXL2, FPGS, FSHB, FSTL5, FTO, G6PC2, G6PD, GABRG3, GAD1, GAD2, GAN, GATA3, GATA4, GBA1, GCC2, GCK, GCKR, GDF15, GDF5,
GDNF, GEN1, GFAP, GFER, GGT1, GHRL, GJD2, GNAS, GNB1, GNB2, GRIA1, GRN, GSK3B, GSTM3, HAMP, HBA1, HBB, HBG2, HCK, HDAC4, HDC, HEPH, HHEX, HLA-A, HLA-B,
HLA-C, HLA-DQB1, HLA-DRB1, HLA-DRB5, HLA-F, HMGCR, HNF4A, HNRNPA2B1, HSD11B2, HSP90AA1, HSP90AB1, HSPA8, HSPA9, HTR6, IAPP, ICAM1, IDE, IDH1, IFNG, IFNGR1, IFNL3, IGF1, IGF2, IL10, IL13RA2,
IL18, IL1B, IL23A, IL23R, IL33, IL33R, IL6, INHBA, INHBB, INSR, IRAK3, IRF6, ITGAM, ITGB1, ITGB2, JMJD6, KCNJ11, KCNJ5, KCNMB1, KCNQ2, KDR, KIF11, KIF21A, KIR3DL1, KIR3DS1,
KISS1, KIT, KPNB1, KRAS, LCT, LEFTY1, LEP, LEPQTL1, LEPR, LIG4, LPA, LPIN1, LPL, LRIG1, LRP1, LRP6, LRRK2, MAOA, MAP1S, MAPK1, MAPK14, MAPRE1, MAPT, MASTL, MET,
MGMT, MIA3, MIR106B, MIR194-1, MIR9-1, MKI67, MLANA, MMP12, MMP14, MMP2, MMP26, MMP3, MMP9, MTHFR, MTIF2, MTNR1B, MYC, MYCN, MYOCD, NCF2, NECTIN1, NEWENTRY, NF1, NFAT5, NFKB1,
NFKBIA, NGFR, NINJ1, NKX2-5, NOD1, NOD2, NODAL, NOS1AP, NOTCH3, NR2E1, NR3C1, NT5E, NUMA1, OLR1, OPRM1, OXT, OXTR, P2RY6, PARK3, PARP1, PCNA, PDCD1, PDGFRA, PDYN, PECAM1,
PEX5, PHOX2B, PI3, PIGR, PLA2G7, PLAT, POLB, POLH, POLI, POLK, POMC, PON1, PPARG, PPIA, PPP1R1B, PRC1, PRKACA, PRKCA, PRNP, PRTN3, PSEN1, PTEN, PTGS2, PTH, PTK2,
PTK2B, PTN, PTPN22, PTPRC, PTX3, PYY, RAB5B, RAC1, RBL1, RBL2, RBP2, RECK, RECQL5, REV3L, RGS4, RHAG, RHBG, RHCG, RHOA, RLN1, RNF128, ROBO1, RYR3, S100A10, S100A4,
S100B, S100P, S1PR3, SCARB1, SEC61A1, SELENBP1, SELL, SELP, SELPLG, SHH, SIGMAR1, SIRT3, SIX2, SLC11A1, SLC12A2, SLC14A1, SLC14A2, SLC15A1, SLC16A1, SLC22A11, SLC22A12, SLC22A4, SLC23A2, SLC25A19, SLC26A4,
SLC27A4, SLC29A1, SLC2A1, SLC2A3, SLC30A7, SLC37A4, SLC40A1, SLC47A1, SLC47A2, SLC48A1, SLC4A11, SLC5A1, SLC6A4, SLC9A3, SLCO1B1, SLCO2A1, SLCO2B1, SMAD4, SNCA, SNX3, SOCS1, SOD1, SOD2, SP1, SPIB,
SPINK1, SPN, SQSTM1, SRC, SRGAP2, SS18, ST14, STAT1, STAT4, SUN1, SUOX, SUZ12, SYN1, TAC1, TACR1, TARDBP, TAS2R38, TBC1D4, TCF7L2, TDO2, TET2, TGFB1, TGFBR1, TGM1, TGM2,
THAP9, THBS1, TIMP2, TLR4, TLX3, TMSB15A, TMSB15B, TNF, TNFAIP3, TNFAIP6, TOP2A, TP53, TP63, TPD52, TREX2, TRPA1, TTR, TUBGCP2, TUBGCP3, U2AF1, UBTF, UGT1A1, UGT2B15, UIMC1, VANGL1,
VASP, VDR, VEGFA, VHL, VKORC1, VWF, XPO1, XRCC1, XRCC4, YAP1, ZNF154, ZNF804A

Gene list: across
